diacylglycerol metabolic process
Sus scrofa, Gene Ontology annotations

The chemical reactions and pathways involving diacylglycerol, a glyceride in which any two of the R groups (positions not specified) are acyl groups while the remaining R group can be either H or an alkyl group.

Identifier: GO:0046339
Synonyms: diacylglycerol metabolism; diglyceride metabolism
Parent terms: is a acylglycerol metabolic process
Child terms with annotated genes: diacylglycerol biosynthetic process (6); diacylglycerol catabolic process (4)
Aspect: biological process
Evidence codes: IBA biological aspect of ancestor; IDA direct assay; IEA electronic annotation

Genes annotated directly (3):
- DGKQ (diacylglycerol kinase theta): involved in, IEA
- DGKA (diacylglycerol kinase alpha): involved in, IDA PMID:23949095; IEA; IBA
- DGAT1 (diacylglycerol O-acyltransferase 1): involved in, IEA

Genes annotated directly: involved in, IBA; IEA (4):
- DGKD (diacylglycerol kinase delta)
- DGKG (diacylglycerol kinase gamma)
- DGKK (diacylglycerol kinase kappa)
- DGKH (diacylglycerol kinase eta)

Genes annotated directly: involved in, IBA (5):
- DGAT2 (diacylglycerol O-acyltransferase 2)
- DGKB (diacylglycerol kinase beta)
- DGKI (diacylglycerol kinase iota)
- DGKZ (diacylglycerol kinase zeta)
- LOC110259135

Further genes annotated to more specific terms (9):
A0A287A5H8 DAGLA GPAM LIPE LOC100623616 MOGAT1 MOGAT2 PLA2G15 PLCE1
